Organism: Saccharomyces cerevisiae S288C
Source: Saccharomyces Genome Database phenotype annotations

Genes whose perturbation gives this phenotype (2):
- FOL1 (trifunctional dihydropteroate synthetase/dihydrohydroxymethylpterin pyrophosphokinase/dihydroneopterin aldolase FOL1): reduction of function, classical genetics PMID:15215118
- FOL3 (dihydrofolate synthase): null, classical genetics PMID:11223131

Phenotype: resistance to chemicals: increased (sulfamethoxazole)
Parent terms: is a resistance to chemicals: increased
